Organism: Homo sapiens
Source: Enrichr library TargetScan microRNA 2017
Set type: predicted targets of a microRNA
Resource: http://www.targetscan.org/

Genes (1166):
NBR1, LETM1, GPR37L1, DDX11, SOCS4, ENTPD1, UBALD1, GNL3L, KIF1C, VPS37B, HELZ2, ZC3H6, VSIG1, DUSP8, RNF207, ADAMTS4, OTUB2, FNBP1, ZFAND3, TMEM201, GABRR1, TMEM132B, NACC2, AFG2A, TEAD3,
DGKD, FOXD4L3, PIK3CD, ATOH8, DIDO1, PSMB2, DHX34, PFKFB1, ZNF276, CCNP, HLF, ZNF530, RTCA, RNF170, YIF1B, GUCA2A, SYN1, FSCN1, BCL2, MYADM, FAM43A, CRTC3, FOSB, SYNRG, STEEP1,
HCN2, CCM2L, NTN1, BDH1, ZACN, NCLN, SOX12, RPL27A, BCAM, XIAP, NRG2, ZBTB7B, SMTNL2, MAP7D3, PPIL2, NUDT4, FOXD4L4, B3GALNT2, PPIA, TMEM212, POP4, RAVER1, SRPK1, CASK, FBXL20,
PIM3, FOXL2, FAM3C, TUB, C5orf47, APPBP2, LPCAT3, PPP1R16B, GOLM2, GM2A, POLI, SPATA2L, PRDM12, SV2A, LMNTD1, MMP15, CDHR1, PARP10, PCDHB11, SH2B3, VENTX, SEMA4B, OLFML2A, SMC5, OCLN,
NICN1, PECAM1, DAPK3, ZNF417, IRAK3, RPS23, UHMK1, ATOH7, FOXP3, PARP9, PPP1R15B, KCNA6, RFX1, CCDC22, NUDT15, VWA3B, STK4, AGBL5, OSR1, PCDHA4, HOOK3, SLC2A12, NDUFV3, SMPD3, AQP2,
TFAP2B, RIMS4, CCDC125, IDS, SNAPC3, CCDC97, RAB11B, WDR76, KLF13, ZNF423, ACOT11, PCDHA7, PARD6G, BRSK2, C1QL1, ASPNAT, ZNF770, SSPN, SHOX2, PLEKHM2, PLEKHM3, AZU1, STRIP2, OLIG1, SF3B3,
CRTAP, SPOCK2, AGMAT, RNASE7, RNF112, AVP, NUMA1, MAP1LC3C, CNTNAP1, STXBP6, SRL, MRM1, SAMD12, PPP1R3F, CLEC2L, IHH, TJAP1, UNC5C, DCX, CREB3L2, RNF187, PRF1, CANT1, CRYAA, IREB2,
PTTG1IP, SLCO4A1, TJP2, CEP250, IL16, SGO1, RUBCN, TSPAN10, ZNF578, CCL4, S100PBP, SLC29A2, STRADA, DLG4, RIMS3, CBX5, ZFTA, PTPN1, FNIP1, GP5, MMAB, DDOST, REM2, SYT13, TRMT2B,
SCAI, MARK2, TRAF6, TPCN2, NUDT16L1, DNM2, KRTAP17-1, UBXN2B, PLGLB2, CD37, NAA38, LRRC19, CIPC, ZNF22-AS1, HOPX, TMEM192, STXBP1, IL17REL, TIMM21, NCAM1, WNT11, VPS53, ADARB2, LMTK2, CCL4L1,
EEF1A2, SH3BP5L, NCOA1, RABL6, OPA3, CPM, OCRL, PDSS2, CITED4, FBXO27, MCF2L2, CASZ1, TPST2, RRP1, PCDHA2, MGLL, ANKS1B, BTBD9, RRP7A, FMNL1, SOX1, ABLIM2, CDIPT, EVI5, IRF4,
F11R, FRA10AC1, ADM2, LRPAP1, PIGR, VPS26C, SLC6A17, NCSTN, RAB33B, POLDIP2, LRRC8A, PNMA2, ATP2A3, RMDN1, MYH9, PSD3, HOXB7, MNT, RNF125, RHPN2, CORO1B, BORCS8-MEF2B, UBE2J2, DPP9, SPRED1,
KIAA0513, SEC14L1, YRDC, APOBEC3F, SGTA, HDAC2, SRRM3, EXTL1, ZBTB34, ARPC1A, SEMA6B, ADARB1, SLC34A1, ATP6V1B1, BCAR1, SAMD3, LHX6, RIMKLA, PRDM16, FAM163A, CDX2, DNAJB3P, TMUB1, PPP1R37, PSAPL1,
CHERP, SHMT1, TBX2, PDE4D, FIGNL2, SIM2, KBTBD11, NDRG1, THY1, C10orf55, TESC, IKZF2, RASD2, COG5, CAMTA2, UTP25, REXO1, PHACTR4, FBXL18, MXD1, ALG8, TVP23A, ANKRD33B, SLC25A10, BAIAP2,
RNF224, BCL9L, ARSD, LIMK1, ZFYVE1, ATP6V1H, MNMIP1, KIF13B, APOE, COX10, NYNRIN, SHISA6, MTFMT, GPT2, TEDDM1, RBM20, CASP2, NDST3, TH, CMIP, DNAL1, INO80, FXYD1, GGT5, ACHE,
VASN, GRB10, MLANA, SPATS2L, CALY, PAK6-AS1, CNN1, SNX8, TADA2B, SLC18A3, SLC35E4, WDR37, CD300LB, TVP23C, CCDC57, POLR1G, SORT1, SPN, MAP3K9, POFUT2, PNMA8B, TMEM184A, TANGO2, EXOC3, VMAC,
PNPLA3, CDON, ZNF282, LBX1, MDM4, LINC02693, RETREG3, C1QTNF6, KBTBD12, UBR7, GALNT2, RAMP3, HTR1D, LRRC25, SFMBT2, SCD, ZNF850, FOXJ1, ALPK3, SDK2, LONRF2, ZSWIM4, SCRT2, IER2, CORO6,
NOL9, SLX4, FOXJ3, KRTAP10-9, DNAAF8, DSEL, SLC38A10, MARCHF3, PLCXD1, PAQR7, CYP26B1, SNRNP27, DFFB, PCDHA6, ABLIM1, EPG5, AFAP1, KCNK13, ZNF701, JADE1, LILRA5, HIPK2, SRD5A3, PPP2R2D, TOM1,
ZNF548, C11orf87, TFE3, PDK2, NES, VCF1, CHRNA4, ANKS1A, PFKFB3, ARHGAP39, UPK1A, SLC24A3, NEURL1B, TMOD2, PTPRF, LRTOMT, VGLL3, ZDHHC3, TNNI1, CHID1, ALDH1L2, PDK3, FREM2, PLXNB2, RAD51AP1,
SERF1A, PROSER3, CEP104, PTPRB, OPHN1, LAMP3, DMTN, SLC35F1, RASGEF1A, TMEM185B, PCDHA1, FUT2, GTF3C1, TRIM14, SYT14, SDC1, BOK, PALM, DTNB, WFIKKN2, MREG, PSD4, IQCH, KRTAP10-4, ACAN,
UQCC3, PRMT8, LSM5, TRAF3, AKT2, MLLT1, XCR1, PDE12, TOM1L2, HIP1R, FAM114A1, SPMIP5, SEMA6C, CSDC2, FAM107A, CASKIN2, FBXW9, DNAJC5, WNT7A, LPIN3, NMNAT1, LRRC15, KRT3, AMER3, TRARG1,
ISLR2, CAMTA1, SETBP1, DPY19L4, SHISA7, CSNK1E, SPSB4, PRR12, MAPK1IP1L, WSB2, NCOR2, FCF1, ABTB2, NDRG4, MLH3, EIF3B, C1QTNF3, TSPYL2, NF2, TNFRSF1B, GNAO1, FBXW2, RBMS2, GNPTAB, KIF2C,
F8A1, KCNG1, LHX4, PCDHA3, PCBD2, EPHA2, PCDHAC1, C1orf210, MOB3A, ZNF681, PCDHB9, SLC9A8, BBS5, TMEM132C, RXFP3, RBM3, FA2H, CACNA1E, DNAJB6, NLRC3, CYCS, RBM19, ADH6, ATP6V0A1, BNIPL,
SNAP23, MVB12B, HOXC5, ASB10, ZNRF1, ZEB2, GOSR1, CACNG8, TMPRSS3, HOXA7, APLN, WBP1L, SPPL2B, LZTS1, SPIN3, PRRG4, PIP5K1C, CCDC9B, POU3F1, E2F3, CFAP418, F7, ZNF490, NSMF, TBC1D15,
IRGQ, GRWD1, ATAD3C, GIMAP5, PYGO2, SLC16A2, CAMK2D, CELF3, TSPAN9, ABCC12, MTG1, TTLL6, TMEM120B, CSMD1, EGLN1, MARVELD3, C6orf89, RPS27L, ARMH3, CPLX1, TTC23, ZNF726, RTL6, SLC25A15, CBFA2T2,
ST3GAL1, TMEM97, NSD2, TRIM66, RAB22A, MAU2, CRY2, WDR55, MYADML2, HMGA1, TPP1, GRM4, PRR35, SLC27A1, IGSF5, STRIP1, PLEKHG4B, NTRK2, DPYSL5, SHISAL1, RAB31, C4B, PCDHA5, HOXD8, SLC19A1,
SACK1F, HAUS3, SPATA31J1, TNIK, KY, SERPINB9, ZCCHC24, FXN, CDC42BPA, EXD1, CSK, ZNF461, MIOX, SMPD4, CDS1, CLSPN, KLHL26, SYNPO, PRR18, PLVAP, RSPO4, STK35, TRAPPC2, MAB21L1, NXN,
SS18, USP46, RNF166, BET1L, EYA3, ANGPT2, ARHGAP27, NR5A1, MIDN, LIN7C, CPZ, SLC16A12, SEMA3F, MISO1, MGRN1, TIGD5, MEF2B, GP1BB, HCFC1, LCN10, ECE1, FBH1, TNFRSF10B, EIF5AL1, RNASEL,
SDC3, EHD2, WARS1, ZNF579, PITX3, KLK7, NKX2-3, SEC63, CDC42SE1, INPP5K, ZNF587, ST6GALNAC6, SLC17A9, PLEKHG3, IGF2R, TBC1D4, DCLK2, MICAL3, CIITA, CCR7, STMN1, SPRY4, RASA3, ARHGAP19, LUZP2,
CAMK2B, STOM, MOCS3, ZMIZ1, PTGES, TDRD9, OR7D2, SLC25A45, JPT1, LTO1, DEPTOR, CORO1C, GATD1, EPHB6, DNAJB12, MPRIP, UBE2H, IL15RA, PAQR9, CYB561D1, PER1, PAEP, ZNF785, EMILIN1, SHC2,
FAM174B, LRRK1, TESMIN, POU2F1, TGIF2, FKBP9, ADD1, ADCY9, DZIP1, FOXK2, NTM, SPTLC2, PRKCE, DBH, ZBED4, ACBD7, SPMIP7, BCL2L13, NKX2-1, CASS4, PHB1, ZBTB7A, TAPBP, NAV1, DHFR,
FBXL16, CHRAC1, KRT86, PRKCG, SEPTIN1, ZNF805, ZNF652, KMT2A, POLR2J3, WNT3A, CCL22, B3GNT7, GPR68, RAP1GAP2, MOAP1, SUSD6, SBK1, PLXNA4, KCNC3, ZFP41, PRKCA, SLC45A4, TAOK2, P2RY8, PCDHA10,
UBR4, GNA12, NMUR1, KDM4C, GATAD2A, PMF1, SIX3, MCU, DCTD, SLC39A3, FZD2, MAP4, RTL10, HMOX2, PXN, CCDC106, THNSL1, CDH17, ERC1, RFLNB, RNF7, ESPN, CRIPTO, KNDC1, NACC1,
TCP10L, MAPK8IP2, ING5, TOR4A, SLC60A1, DERL3, TIMM10B, GALNT9, RNF168, GREB1, ZNF696, PHF21A, ANGEL2, SACK1A, GJC1, OSBPL3, PRR14L, YPEL4, SNRPB, EEF2K, GSDMA, ELAVL3, PCDHAC2, TBC1D24, R3HDM4,
ADCY1, SLC15A1, NUAK2, INSM1, MYL11, PPIE, BHLHE40, TMEM52B, ZNF28, PRTG, GIPC1, ZBTB40, ASTN2, GPI, GNS, RXRA, CRAMP1, TTC21B, RPS20, TRAF7, HIF3A, RUNX2, C1orf198, PCDHA12, TPM3,
MMP25, FLYWCH1, SHANK2, MICOS10, KCNAB1, ALPI, GPIHBP1, PCDHA13, WSCD1, CYP1A2, GAL3ST3, ADCK1, MICU1, RAB36, C1orf159, C6orf52, HELZ, NXPH3, STEAP4, DIRAS1, JADE2, SECTM1, PAX2, TFCP2L1, ARHGAP1,
FOXD4L5, LDAH, FAM43B, CABP1, OTP, LRRC4B, CCL4L2, ZDHHC18, CHMP6, ITGAX, ZNF528, ARSA, KCNJ12, FECH, LARGE2, SPTB, CHST6, PCDHA11, VPS26B, HOXD11, MYO3A, CHMP1A, TBC1D20, ACBD4, HES2,
LENG8, MIER2, NUCB1, COL4A3, CABLES2, SMU1, PLGLB1, STAG3L1, PCSK5, C4A, STRN, LRPPRC, MELTF, ZCCHC8, NCBP3, RARA, MYLK4, PRKACA, PLIN4, PAK2, NT5DC3, SLC24A4, KRT23, GPR153, GJB4,
MAST3, SEC62, HAUS5, CALML3, AP3M2, TMOD1, CYTH3, ANKRD52, PLXNA1, PPHLN1, EML1, LRFN1, KIF17, FLCN, BRD2, FAM81A, CACNG7, TLN2, KIFC2, PCDHA8, ELP3, ST8SIA1, ARGFX, TNS1, GJD3,
LCP1, ZNF626, KREMEN1, THSD4, MACC1, DENR, SHOX, KPNA6, CLMB, ST6GAL2, CREB5, CCND2, RIPK4, LTBP2, EPCIP, ADAM11, HIGD2A, JRK, PYY, OPN4, PGPEP1, LRP12, EXPH5, PRKCQ, FOXL1,
DBNDD1, NIBAN1, CPT1A, TMEM187, MTPAP, TRIM67, FOXK1, TPPP, CHST12, OTUD7B, RTL8B, HABP4, VSIG8, LRIT1, ATN1, ETS1, KRABD5, CDKN2A, SLC48A1, ZNF783, CEBPA, CSMD2, SEMA4D, TINAGL1, AKNA,
BORCS8, ADCY7, KRTAP10-2, DYSF, PCDHA9, MRI1, UROC1, PIP5K1B, SPAST, RBPMS2, HDLBP, SH3PXD2A, FOXP4, HMGCR, CACNG2, ZNF264, UPP1, RAB5C, CLYBL, NDUFA11, DCDC2B, FAM78A, ZNF835, CNN2, EPS15L1,
MYEF2, FRG2, NKPD1, MTX3, ORAI2, TNNT3, POLR2J, DMBX1, BANP, STON1, FRMD4A, PTCH2, HOXB4, TRIM9, BRF1, SETD1B, GUCD1, ANKRD54, DIPK1B, TLCD5, UTF1, FLRT1, SLC41A1, MACROD1, OPCML,
OSBPL2, H6PD, CXCR5, LIMS2, CCDC50, ENG, FUT4, RPTOR, CELF2, TMEM169, MAN1B1, FBXL19, CHST15, SH3BP2, TRPV1, SMPDL3B, RAP2B, C7, SLC7A5, MYO5C, FOXD4L6, CCNF, FBXO40, RGS19, SOX4,
PATZ1, FBXL7, HRH3, GTPBP1, MAFB, STK11, KRABD4, IFITM10, CFAP410, GLI3, ALKBH5, ACTN1, ZMYND10, SIRT5, BCL7B, DBP, ZNF280B, CIB2, SLC35E2A, KLF8, POLH, GLYCTK, ZNF765, SEC16A, CPNE9,
ZEB1, NPW, MAVS, ADGRL1, SPMAP2, PFKFB4, ARCN1, TNPO1, ATP5IF1, FZD3, KIF1A, NRGN, PEX16, EPB41, PPDPF, MYLK3, CABP5, GIMAP1-GIMAP5, STAT2, PLOD3, ST8SIA2, RTL8A, OSMR, ZBTB4, RHD,
FEZF2, ERI1, SERF1B, CYTH2, PRDM13, DBR1, CACNA1C, MEFV, SLC38A12, SFN, PLA2G2F, EIF2AK1, MAFK, MAGIX, CLEC7A, ATCAY, WNT1, PRRC2B, SLC22A12, LMX1B, ADGRA1, SLC6A19, CSNK1D, COL6A2, ALDH1B1,
MTMR12, COX15, TOR1B, FTO, GATA2, MSS51, VMA21, S100A7A, APTX, CELF6, S1PR2, SZT2, UQCC1, NDEL1, SVOP, SELPLG

Set: hsa-miR-658
